# tooth disease

Organism: Homo sapiens
Source: Harmonizome dataset GWASdb SNP-Disease Associations
Set type: disease
Association: gene-disease associations by manual GWAS curation
Measurement: genetic association by data aggregation from genome-wide association and other genetic association studies

Genes (144):
- ADK (adenosine kinase)
- CACNA1S (calcium voltage-gated channel subunit alpha1 S)
- BMP4 (bone morphogenetic protein 4)
- IGF2BP1 (insulin like growth factor 2 mRNA binding protein 1)
- MSRB3 (methionine sulfoxide reductase B3)
- EDA (ectodysplasin A)
- HMGA2 (high mobility group AT-hook 2)
- CACNB2 (calcium voltage-gated channel auxiliary subunit beta 2)
- TEX14 (testis expressed 14, intercellular bridge forming factor)
- OPN1SW (opsin 1, short wave sensitive)
- RAD51B (RAD51 paralog B)
- C14orf93 (chromosome 14 open reading frame 93)
- DLEU7 (deleted in lymphocytic leukemia 7)
- LOC338667
- RNF43 (ring finger protein 43)
- SKA2 (spindle and kinetochore associated complex subunit 2)
- HSF5 (heat shock transcription factor 5)
- TTLL12 (tubulin tyrosine ligase like 12)
- EDAR (ectodysplasin A receptor)
- SCUBE1 (signal peptide, CUB domain and EGF like domain containing 1)
- CES4A (carboxylesterase 4A)
- DLGAP1 (DLG associated protein 1)
- RBFOX1 (RNA binding fox-1 homolog 1)
- GLT6D1 (glycosyltransferase 6 domain containing 1)
- LYZL2 (lysozyme like 2)
- ABCG2 (ATP binding cassette subfamily G member 2 (JR blood group))
- RPS6KA2 (ribosomal protein S6 kinase A2)
- GABRP (gamma-aminobutyric acid type A receptor subunit pi)
- PIP5K1B (phosphatidylinositol-4-phosphate 5-kinase type 1 beta)
- CDKN3 (cyclin dependent kinase inhibitor 3)
- ADAMTS3 (ADAM metallopeptidase with thrombospondin type 1 motif 3)
- ATXN7L1 (ataxin 7 like 1)
- NKAIN2 (sodium/potassium transporting ATPase interacting 2)
- ADGRE1 (adhesion G protein-coupled receptor E1)
- PROM1 (prominin 1)
- MPPED2 (metallophosphoesterase domain containing 2)
- BIRC5 (baculoviral IAP repeat containing 5)
- TENM2 (teneurin transmembrane protein 2)
- OTOF (otoferlin)
- TIMP2 (TIMP metallopeptidase inhibitor 2)
- THSD4 (thrombospondin type 1 domain containing 4)
- BOC (BOC cell adhesion associated, oncogene regulated)
- SIDT1 (SID1 transmembrane family member 1)
- IGF2R (insulin like growth factor 2 receptor)
- WDR73 (WD repeat domain 73)
- PLPPR5 (phospholipid phosphatase related 5)
- NT5DC1 (5'-nucleotidase domain containing 1)
- AAMP (angio associated migratory cell protein)
- LBP (lipopolysaccharide binding protein)
- ABCB5 (ATP binding cassette subfamily B member 5)
- FBXO38 (F-box protein 38)
- ROBO2 (roundabout guidance receptor 2)
- CSMD1 (CUB and Sushi multiple domains 1)
- EXOC2 (exocyst complex component 2)
- ELF4 (E74 like ETS transcription factor 4)
- RTEL1 (regulator of telomere elongation helicase 1)
- PCDH9 (protocadherin 9)
- UHRF2 (ubiquitin like with PHD and ring finger domains 2)
- ACTN2 (actinin alpha 2)
- FRMD4A (FERM domain containing 4A)
- TBC1D1 (TBC1 domain family member 1)
- ERC2 (ELKS/RAB6-interacting/CAST family member 2)
- CTNNA3 (catenin alpha 3)
- GRID1 (glutamate ionotropic receptor delta type subunit 1)
- ACTN1 (actinin alpha 1)
- DYM (dymeclin)
- ST20 (suppressor of tumorigenicity 20)
- IL17D (interleukin 17D)
- ROCK1P1 (Rho associated coiled-coil containing protein kinase 1 pseudogene 1)
- SLC25A10 (solute carrier family 25 member 10)
- PSMA8 (proteasome 20S subunit alpha 8)
- MAP3K7CL (MAP3K7 C-terminal like)
- ERGIC1 (endoplasmic reticulum-golgi intermediate compartment 1)
- SCN2A (sodium voltage-gated channel alpha subunit 2)
- ETNK2 (ethanolamine kinase 2)
- CAMTA1 (calmodulin binding transcription activator 1)
- LRP1B (LDL receptor related protein 1B)
- ZNF579 (zinc finger protein 579)
- TGIF1 (TGFB induced factor homeobox 1)
- CHST9 (carbohydrate sulfotransferase 9)
- KCNJ16 (potassium inwardly rectifying channel subfamily J member 16)
- FHIT (fragile histidine triad diadenosine triphosphatase)
- NLGN1 (neuroligin 1)
- HYCC1 (hyccin PI4KA lipid kinase complex subunit 1)
- LOC100132731
- CCDC13 (coiled-coil domain containing 13)
- KDM4B (lysine demethylase 4B)
- NPAP1 (nuclear pore associated protein 1)
- OPCML (opioid binding protein/cell adhesion molecule like)
- PVALB (parvalbumin)
- SCN9A (sodium voltage-gated channel alpha subunit 9)
- ABCA1 (ATP binding cassette subfamily A member 1)
- NKAIN3 (sodium/potassium transporting ATPase interacting 3)
- MYO16 (myosin XVI)
- GRIK1 (glutamate ionotropic receptor kainate type subunit 1)
- PPM1E (protein phosphatase, Mg2+/Mn2+ dependent 1E)
- RAD51C (RAD51 paralog C)
- KCNH1 (potassium voltage-gated channel subfamily H member 1)
- THSD7B (thrombospondin type 1 domain containing 7B)
- GPN1 (GPN-loop GTPase 1)
- MTMR4 (myotubularin related protein 4)
- APBB2 (amyloid beta precursor protein binding family B member 2)
- IQSEC1 (IQ motif and Sec7 domain ArfGEF 1)
- FOXA1 (forkhead box A1)
- PTPRT (protein tyrosine phosphatase receptor type T)
- ITGA8 (integrin subunit alpha 8)
- HS6ST2 (heparan sulfate 6-O-sulfotransferase 2)
- SMURF2 (SMAD specific E3 ubiquitin protein ligase 2)
- CDH13 (cadherin 13)
- HLA-DOA (major histocompatibility complex, class II, DO alpha)
- FAM135B (family with sequence similarity 135 member B)
- STARD8 (StAR related lipid transfer domain containing 8)
- GRIN2B (glutamate ionotropic receptor NMDA type subunit 2B)
- MAP3K9 (mitogen-activated protein kinase kinase kinase 9)
- ERBB2 (erb-b2 receptor tyrosine kinase 2)
- LUZP2 (leucine zipper protein 2)
- AK9 (adenylate kinase 9)
- OFCC1 (orofacial cleft 1 candidate 1 (pseudogene))
- TMC3 (transmembrane channel like 3)
- SMTNL2 (smoothelin like 2)
- PLLP (plasmolipin)
- GRIK4 (glutamate ionotropic receptor kainate type subunit 4)
- DTX3L (deltex E3 ubiquitin ligase 3L)
- APOLD1 (apolipoprotein L domain containing 1)
- ZBTB24 (zinc finger and BTB domain containing 24)
- THBS4 (thrombospondin 4)
- SAMSN1 (SAM domain, SH3 domain and nuclear localization signals 1)
- TBC1D10C (TBC1 domain family member 10C)
- HDAC4 (histone deacetylase 4)
- MVB12B (multivesicular body subunit 12B)
- TRIM37 (tripartite motif containing 37)
- DPYD (dihydropyrimidine dehydrogenase)
- P2RX4 (purinergic receptor P2X 4)
- FAM162A (family with sequence similarity 162 member A)
- TEAD1 (TEA domain transcription factor 1)
- MYO5B (myosin VB)
- CYP2J2 (cytochrome P450 family 2 subfamily J member 2)
- SLC25A32 (solute carrier family 25 member 32)
- GPR39 (G protein-coupled receptor 39)
- NEDD9 (neural precursor cell expressed, developmentally down-regulated 9)
- PLS1 (plastin 1)
- RAB3C (RAB3C, member RAS oncogene family)
- WWC3 (WWC family member 3)
- EML1 (EMAP like 1)

Link: http://jjwanglab.org/gwasdb/gwasdb2/gwasdb2/go_trait/DOID:1091
